ZBTB7A (zinc finger and BTB domain containing 7A)
Homo sapiens, ChEA3 tissue library, pancreas

Content: genes co-expressed with the factor in samples of this tissue

Co-expressed genes (300):
CCDC9 LIME1 OGFR RABEP2 MAP2K7 ANKRD11 CTDSP1 REXO1 FZR1 SIRT7 BRAT1 CC2D1A DUS1L MVP STXBP2 RDH13 TMC4 SLC12A9 KMT2B GRK2 RHBDF2 PLEKHM1P1 PNPLA2 ABHD17A HSH2D
HGS CAPN10 SLC27A1 DNM2 TMEM259 INO80B HDAC10 TRIM56 DHX34 MNT BTBD2 POLRMT TJP3 CNKSR1 PRR12 TRABD GSDMD KCNK6 ABTB1 DGKQ RNPEPL1 SH2D3A PNKP PTK6 ZGPAT
PROSER3 EML3 RAB40C ZNF205 MARK2 FAAP100 ELMO3 RP11-274B21.3 MAP3K11 TBC1D17 PKP3 MROH1 LIPE SLC67A1 PRKD2 ARHGAP27 RABL6 ZNF444 TRPM4 LRFN4 MICALL2 SBNO2 LZTS2 BCL3 BICRA
D2HGDH IDUA FASTK APBA3 PLEKHH3 RFX1 FKBP8 ZNF276 CSNK1G2 PML KIFC2 SLC8B1 RHOT2 ZMIZ2 SHROOM1 SYMPK PPP1R12C UBALD1 LGALS9 CDK11B AGAP3 SPPL2B RASSF7 PACS2 DDX51
MED25 TAFAZZIN DOCK6 DMWD SACK1E ANKS3 TLCD2 BRF1 SIGIRR INTS11 ARHGEF1 FUT6 KMT5C ZNF707 CDC37 VPS9D1 CAPN15 DENND6B POLM SHARPIN NFKB2 ANKRD13D CBLC STK11 CCDC57
MED15 PSD4 SH2B1 MRI1 STAT6 SPSB3 C1orf159 ZNF213 DGAT1 CLASRP EPS8L1 EPN1 TMEM198B SF3A2 SLX1A GLI4 TECPR1 TMEM44 IRF3 CCDC142 TRIP10 GTF2IRD1 ZSWIM4 MT-ND4 LTBR
KCNN4 MZF1 PFKL TRADD PLPP2 FBXL8 SHKBP1 TRMT1 RTEL1-TNFRSF6B ADCK5 GOLGB1 LRRC56 ANAPC2 MIB2 SAMD10 MIGA2 E4F1 SSH3 TRIM11 ARRDC1 TRIM47 CRACR2B IQCE ADAT3 PLXNA3
PLEKHN1 NOXA1 SULT1A3 SPDYE5 AC093826.1 PHYKPL RECQL5 ANKMY1 WDR90 LLGL2 MIER2 ACBD4 MST1R DCAF15 ARFGAP1 TBC1D10B PICK1 STX4 PIP5K1C FUT3 TMC6 TCIRG1 ZNF500 RP11-927P21.4 FUT2
PIGQ ARHGEF16 MGLL SRC OSBPL5 HEXD CIAO3 IRF7 STK25 TNK2 EPS8L2 HSF1 UCKL1 ZFTRAF1 RRAS EHBP1L1 TUBGCP6 GGA1 PIDD1 ZBTB7B RBM41 CDK18 RP4-583P15.15 PPP1R16A LMF2
NPEPL1 CEP131 RP11-253I19.4 TRMT2A TEPSIN AKAP9 ALDH16A1 AC141586.5 BRD4 LRSAM1 AC093838.4 SELENOO GCC2 DGKZ COG7 ZNF526 MAU2 RRN3P3 SPDYE10 CTBP1 NR1H2 DHX58 GATD1 MGRN1 RASAL1
PLXNB2 FBXO46 FBXL6 RARA TRIOBP IKBKB NUMA1 NAPRT NRBP2 PRR5 MT-ATP6 ZNF579 TSNARE1 MINDY2 SYTL1 ZNF865 KRI1 TSC2 FCSK RNF126 MAN2C1 GAK FAM3A TMCO4 ASL
ATP13A1 CICP14 RFNG GRAMD1A EME2 ABCA7 PRICKLE3 SPDYE16 ENGASE ENTPD2 IL17RE GSDMB BOD1L1 WASH7P SIRT6 FHIP2B SHFL FHIP1B AGAP5 STAP2 ARRDC2 NAA60 TSEN54 SH3GLB2 LPIN3
